Organism: Homo sapiens
Source: GenCC gene-disease validity submissions

Genes (1):
- FAT2 (FAT atypical cadherin 2): limited (autosomal dominant, Ambry Genetics); limited (autosomal dominant, Illumina) PMID:12213440 PMID:29053796; limited (unknown, Labcorp Genetics (formerly Invitae)) PMID:29053796 PMID:31230722; supportive (autosomal dominant, Orphanet) PMID:29053796; 1 more

Disease: spinocerebellar ataxia 45
Identifier: MONDO:0033480
